Organism: Homo sapiens
Source: miEAA, miRTarBase mature

microRNAs (4):
hsa-miR-181c-5p, hsa-miR-181b-5p, hsa-miR-181d-5p, hsa-miR-181a-5p

microRNA set: TBC1D7
